Organism: Homo sapiens
Source: ChEA3 tissue library, upper GI
Content: genes co-expressed with the factor in samples of this tissue

Co-expressed genes (300):
RP11-445P17.5, FRAS1, BLTP1, RP1-37M3.8, MTRNR2L8, TAS2R3, RIMBP3C, GAPDHP39, CD200R1L, RP11-451O13.1, RP11-311B14.1, RPL21P109, TAS2R31, SACS, ARHGEF12, MTRNR2L6, TEKT5, AP004289.2, CTD-2315A10.2, OR6C4, SLC22A10, TC2N, RP11-93H12.3, SYNE2, AC245015.1,
CEP57L1P1, AFF4, RP13-75G22.1, BORCS8-MEF2B, ATM, PLCG2, IFNK, RP11-678D18.1, RP11-440K22.1, NOTCH2, RP11-83J16.1, RP11-296O14.1, CTC-448F2.3, RP11-432F4.2, TAS2R20, MTR, USP34, RP11-712B9.6, DST, LNPEP, FREM2, TAS2R19, GPR52, MED13, ABCA8,
ZBTB44, SNRPGP18, CTC-260E6.2, QRSL1P3, SHLD2P2, CTB-78O21.1, RP11-677M14.6, H4C6, OR10R1P, H4C13, TRIM2, ABCD2, PLP1, SHPRH, ZDHHC21, AC105399.2, RP11-648L3.1, FAT4, WDFY3, VPS13B, DICER1, FAT3, RICTOR, RP11-134F2.7, HIPK3,
KMT2C, RPSAP43, RP11-445J14.1, GIPC3, H4C4, SOX10, DDX17, UTRN, RP11-575G13.2, CTD-2207L17.1, AC124914.3, SYNE1, VPS13A, SHC4, MACF1, AC108039.1, ITGA1, ZNF800, NANOGP5, AC006994.1, LRP6, SEPTIN7P7, RP11-1319K7.1, RP11-195E2.2, H2AC8,
SESN3, ALMS1, RP11-446E24.4, SAMM50P1, AC109631.1, RP11-797J4.1, DDX6, MYH8, MTRNR2L1, DPP8, VMAC, ATF7IP, CCND2, UGT3A1, SMG1P5, RP11-474L11.5, ARHGAP5, TAF7L, PTAR1, RP11-124L9.2, PANK3, TBC1D32, PTCH2, USP17L7, LAMP5,
RP13-140E4.1, RP11-570P14.1, SMG1, AC019070.1, PCDHGA4, DLG4, HELZ, COL4A5, SPG11, PHACTR2P1, PLLP, HSPD1P11, RPL17P25, CEP295NL, MAPK6P3, MTRNR2L11, RP11-521A24.1, PSMD10P1, BIRC6, ZNF510, RP11-201O14.1, ZKSCAN1, ZNF354B, USP25, SMAD2,
BRWD1, B4GALNT2, RP11-3B12.4, RP11-272L13.4, AC003989.4, PIGFP2, LDB1, OGT, ABCA1, MKLN1, RPL21P5, PCDHGB3, MAML2, H3C2, RP11-536C10.3, TAS2R43, RP11-603K19.1, FBN1, CPLANE1, AOPEP, SMG1P3, NF1, TXLNGY, CORIN, CEMIP2,
TMEM14EP, DMD, ZBTB37, ARID1B, BMP2K, PLXDC2, PLA2G6, RALGAPA1, H1-5, EIF4B, AHR, GFRA1, H1-2, STX12, MPDZ, RP4-814D15.1, AC007560.1, RP5-916O11.3, RP1-168P16.3, ROPN1, CYCSP52, CTC-287O8.1, OR10A5, GJA1P1, PHF3,
RPLP1P13, PLCB4, CPD, TRIP12, TMEM253, RP11-1J11.1, ASH1L, SLC9B1, RNF38, RP11-435F13.2, VPS13C, TEX47, RAB11FIP1P1, AHNAK, RIBC1, PDE5A, RP11-829H16.5, TAF9B, CC2D2B, TAF13, PHC3, FSBP, RPL30P5, CTD-2540L5.9, C12orf56,
RP11-667M19.1, RGPD6, MECOM, CEP192, RBP4, SF3B1, CTB-47B11.1, VPS26BP1, UBN2, ERVW-1, SMG1P1, UBQLN3, WDR74, DNAJC10, KLF8, RP11-484D2.3, RP11-471L13.3, COL20A1, RP11-295P9.2, NQO2, RBL2, OSTCP8, RP4-597J3.1, ADGRL2, AC073264.10,
RP11-631M6.3, CD36, PPEF2, RP1-224A6.8, PATJ, BRD10, BNIP3P26, ZBTB8OSP1, HMGB3P9, RP11-225N10.3, YES1P1, COL15A1, RP1-315G1.1, SMCHD1, MTND5P14, DOP1A, TBXAS1, SIM2, H1-4, UVRAG, RP5-1049G16.4, ZNF460, DUTP7, NFRKB, RP11-767L7.1,
CXorf58, RP11-337A23.5, RP11-330C7.3, SMAD4, SPTBN1, RALGAPA2, RP11-430C7.2, SGO1P1, DCP1B, AC009303.3, OVOL2, SPAST, HNRNPH1, AC083875.2, ADAM22, RP11-201O14.2, AC096921.2, FAT1, EGFL6, RP11-665C16.1, COL12A1, RP11-767L7.2, REDIC1, AC026369.1, SLC22A3

Transcription factor: TET2 (tet methylcytosine dioxygenase 2)
